GTEx Kidney 20-29 vs 50-59
Homo sapiens, Harmonizome dataset GTEx Tissue-Specific Aging Signatures

aging signature described by "GTEx [Tissue] [Background Age] vs [Sample Age]" (Genotype Tissue Expression)

Set type: tissue sample
Association: gene-tissue sample associations by differential expression of gene across tissue samples
Measurement: gene expression by RNA-seq

Increased expression (250):
GCAT, DEPDC1B, VTA1, SLC26A9, SLC26A4, ASPDH, TANGO6, DMGDH, DHDH, RCBTB1, EHD1, LINC01558, SORD2P, FDX1, ECSIT, ASB15, APOOL, LINC01139, RDX, PTGDR2, SLC25A13, SLC25A16, DHRS4-AS1, ESPL1, NDUFS1,
KLK1, DNAJC6, LINC01277, LYRM2, SLC6A18, MRPL57, MRPL54, ECHDC3, ATF3, LRRC37A7P, RDH12, ETFB, STARD13-AS, FTLP2, RGPD3, AOX1, FERMT1, TTPA, WNT8B, LINC01508, ECHDC1, SLC25A20, PTGFR, NME5, EHHADH,
LRRC58, RAP2A, DLD, KAAG1, SLC30A9, WNK1, ASPA, CC2D2A, RITA1, ARSF, CAT, LINC01507, UGT2A3, LINC01843, RIDA, WASHC5, BORCS7, GIPC2, GBP3, FMO5, FMO4, FMO1, FMO3, FMO2, TAF9B,
LINC00907, SLC2A9, GET3, PRORP, PUDP, LINC01788, LINC01806, LINC01833, SRARP, FNDC10, RHEX, GALNT17, ETFBKMT, G6PC1, KNL1, FYB1, CCN2, MRPL58, DHFR, DECR1, MSH3, C2, BCKDHB, PCK2, BARX2,
FOXI2, BPHL, EARS2, LINC00955, DMXL1, ECI2, FGGY, GGACT, FIBP, PCCB, PCCA, DECR2, DNAJC30, NAPA-AS1, LYPLAL1, PROC, ASB9, RDH5, TTR, BBOX1-AS1, FCAMR, FH, KL, SYT14, GLS,
VIL1, SLC7A9, KIF21A, NMRAL1, FBP1, PINK1, MRPS11, CCDC25, APBB1IP, MUC13, LIME1, TACO1, LRRC19, PDHB, DNAJC16, DNAJC12, ECH1, CLIC4, ERICH5, EDN2, DHRS4L2, ETNPPL, PXMP2, VNN1, LINC00964,
TBC1D19, QDPR, LINC00501, GLOD4, GLOD5, DMRTA1, VSTM5, DHRS12, PHYH, EAF2, SPATA18, SPATA17, BPNT1, FTL, BHMT, GHITM, STS, DCPH1, SRD5A1, BTG2, SLC25A30, GCHFR, RMND1, LINC00526, BBOX1,
TSR3, AQP11, LZIC, LRRC7, PLA2G12B, TSPYL1, PDGFC, PEX11G, AP1S1, RGS7, LINC00939, FTCDNL1, PCTP, EPM2A, ESD, GALM, LINC00278, MSRB1, GLB1L, SLC25A21, NLRP6, GATB, NMRK2, KCNK10, CBR4,
UQCRFS1P1, FTLP3, DHTKD1, DHRS4, SMCO3, TRUB2, TRUB1, TSFM, BHMT2, DIO2, BMP5, PIPOX, STEAP1, UPP2, STAP2, FOLH1, DGKI, WDFY3-AS2, ST18, ENPP7P8, PHYHD1, WDFY4, KMO, DNAJC22, SPATS2L,
PKLR, GBA3, FBXL5, NFS1, AS3MT, FBXO36, UBE2D4, LINC01544, TST, FUT3, MT1H, SLC67A1-AS, LINC01060, MSLN, LRRC37A11P, MYCN, NIPSNAP1, BRI3, SLC8A1, TRPM6, NAPRT, KCNJ15, FSTL4, MT1F, CCDC150

Decreased expression (250):
FAM43A, COL4A2, PLEKHG1, FA2H, CD9, CRTC3, BBC3, FNBP4, ZCCHC3, FAM167A, SACK1B, TOR4A, ELL, CD1D, COL4A1, FOXL1, PHRF1, FAM43B, TNFRSF1B, TRIM68, TLE1, TLE2, TLE3, CDC7, TRIO,
DDX43, ZDHHC14, DNMT3A, PITPNM2, PKNOX2, DDIT4L, GAN, EPHX3, EFNA3, FBXO2, FBLN7, FBLN2, TRPV6, RGL3, TSC22D4, CACNB3, CAMK1D, TOR1B, TMEM214, CSNK1E, CACNA1H, CACNA1C, DDR1, FOXA3, TPBG,
PRKCQ-AS1, PKP3, PDLIM3, DEGS1, TRPC4, RRAD, ARK2C, UMOD, TPST1, COLGALT1, FAM131A, DAB2IP, PDE9A, RNF139-DT, TPRA1, CNNM4, DUSP4, ELOVL6, PRR14L, CASZ1, BAZ1A, RGMB, VASP, BDKRB2, BDKRB1,
PRPF38B, DDX3Y, YPEL4, GBP2, PDE4C, CAPN10-DT, CUTALP, DYNLT5, CCNP, CCN4, FHIP2B, CYBC1, CRAMP1, BICDL2, TUT7, RFLNB, DENND2B, VCAN, CDC42BPG, FOXK1, TMEM147-AS1, PDE1B, TLR2, BRSK2, DTX1,
PRKCQ, PRKCH, CTU1, DSCAML1, CALCA, COL6A3, GAS7, CLIP2, PLCB1, PRRT1, PRRT2, FOXK2, TRIP10, FAM131C, DENND3, PHLDB3, RRBP1, CCR7, FURIN, CRACR2B, CCDC120, TOX, RNF24, DESI1, PRRG4,
REV3L, FAM222A, CYP1A1, FHDC1, TPSG1, PHF21A, CNTNAP1, F2RL1, FRAT2, BAIAP2L1, PFKP, CBX2, PROSER2, C2CD4C, CTAGE4, CNOT12, EHF, FBXO32, EDNRB, EBF4, PKD1, PSD, GAB2, PKD1P5, PNN,
CUEDC1, DENND4B, RNF112, DNAH17, EXTL3, DENND2A, FOXE1, GCGR, CYTH1, CSF1R, ZFHX3, CALU, DHRS13, DONSON, BCL6, USP32P1, FKBP11, BTG1, PDK1, DLGAP3, FLRT1, RGS4, EEPD1, CSRNP2, ZNF142,
FAM219A, RNF122, ZFP92, ENO2, PMAIP1, COL9A1, EPHA1, TNFRSF12A, BASP1, TSPYL2, DLGAP1-AS2, PHACTR1, AXL, TTLL4, PRDM2, CCDC71L, POFUT4, EPHB2, DNAH11, EZH2, TRIB2, ZNF160, DGKD, DGKQ, CAMK1G,
FGF2, PFKFB4, EVPL, DERL1, PPRC1, FAM89B, ZBTB39, SIRAL2, FAM13A-AS1, YJEFN3, B3GNT5, ZFYVE28, ZFYVE27, ZFP36L2, PRDM16, BMP1, CTPS1, PLXNA1, PRKX, PRKY, COL5A1, TLCD1, FGF11, RHBDF1, PLOD2,
FAM53C, CARD6, CRYBG3, TPM3P9, CSPG4, GABRE, DOC2B, TTYH1, EPN2, CACNA2D3, REEP4, EFR3B, TMEM184B, RHOJ, PITX3, PDE8B, POLM, RP1, USPL1, UBTD1, UBR5, ZNF292, PDGFA, FES, ZHX2
